Organism: Homo sapiens
Source: Enrichr library BioPlex 2017
Set type: proteins that physically interact with the named protein or belong to its complex
Resource: http://bioplex.hms.harvard.edu/

Genes (54):
- UST (uronyl 2-sulfotransferase)
- MYADM (myeloid associated differentiation marker)
- ADIPOR1 (adiponectin receptor 1)
- ABCB6 (ATP binding cassette subfamily B member 6 (LAN blood group))
- SNX17 (sorting nexin 17)
- CD320 (CD320 molecule)
- GRK6 (G protein-coupled receptor kinase 6)
- EPHA2 (EPH receptor A2)
- LRP12 (LDL receptor related protein 12)
- ZDHHC13 (zDHHC palmitoyltransferase 13)
- RDH14 (retinol dehydrogenase 14)
- TEX2 (testis expressed 2)
- PTPRS (protein tyrosine phosphatase receptor type S)
- BMPR2 (bone morphogenetic protein receptor type 2)
- EPHB4 (EPH receptor B4)
- BMPR1A (bone morphogenetic protein receptor type 1A)
- SNX3 (sorting nexin 3)
- PTPRF (protein tyrosine phosphatase receptor type F)
- NDFIP1 (Nedd4 family interacting protein 1)
- C2CD2L (C2CD2 like)
- PKP4 (plakophilin 4)
- PNPLA6 (patatin like domain 6, lysophospholipase)
- STEAP3 (STEAP3 metalloreductase)
- NHERF2 (NHERF family PDZ scaffold protein 2)
- CERK (ceramide kinase)
- PODXL (podocalyxin like)
- STX6 (syntaxin 6)
- MFAP3 (microfibril associated protein 3)
- CC2D1A (coiled-coil and C2 domain containing 1A)
- ARFGEF2 (ARF guanine nucleotide exchange factor 2)
- SLC67A1 (solute carrier family 67 member 1)
- GOSR1 (golgi SNAP receptor complex member 1)
- ACVR1 (activin A receptor type 1)
- ACVR2B (activin A receptor type 2B)
- LTAP1 (lipid transport auxiliary protein 1)
- FGFR4 (fibroblast growth factor receptor 4)
- SLC25A51 (solute carrier family 25 member 51)
- ATP12A (ATPase H+/K+ transporting non-gastric alpha2 subunit)
- KIDINS220 (kinase D interacting substrate 220)
- EPHA7 (EPH receptor A7)
- TPST2 (tyrosylprotein sulfotransferase 2)
- LRP10 (LDL receptor related protein 10)
- RNF149 (ring finger protein 149)
- CSNK1G3 (casein kinase 1 gamma 3)
- PTPN1 (protein tyrosine phosphatase non-receptor type 1)
- PCNX3 (pecanex 3)
- UGCG (UDP-glucose ceramide glucosyltransferase)
- WDR41 (WD repeat domain 41)
- SNX27 (sorting nexin 27)
- FGFR2 (fibroblast growth factor receptor 2)
- ACVR1B (activin A receptor type 1B)
- SLC25A20 (solute carrier family 25 member 20)
- GOLIM4 (golgi integral membrane protein 4)
- ACVR2A (activin A receptor type 2A)

Gene list: MRAP2
